Organism: Mus musculus
Source: PathWhiz, Enrichment Map gene sets
Note: members projected from human orthologs

Genes (1):
- Mdh1 (malate dehydrogenase 1, NAD (soluble))

Pathway: Gluconeogenesis from L-Malic Acid
Identifier: PW002518
